Organism: Caenorhabditis elegans
Source: WormEnrichr library GO Biological Process GeneRIF Predicted zscore
Set type: genes predicted for the term from their co-expression with genes already linked to it

Genes (200):
pqe-1, Y77E11A.7, pig-1, pkhm-2, npp-10, rtfo-1, prp-19, asd-1, hda-1, math-33, ubq-1, xpo-1, sam-10, rgs-7, kin-4, sea-2, mcm-2, mep-1, apr-1, zfp-1, lex-1, chdp-1, ppm-1.D, tsct-2, unc-40,
T19H12.2, cyb-3, ergo-1, lmn-1, tag-325, F31A3.5, smk-1, pkc-3, jmjd-2, sur-2, mex-6, tlk-1, lin-54, tmem-131, cnk-1, panl-3, fld-1, npp-7, Y45G5AL.1, capg-1, cdt-1, hrpf-2, hrpu-1, pcn-1, mig-38,
dcn-1, icp-1, dpff-1, srgp-1, dsh-2, let-711, mcd-1, F16B12.6, par-6, cyk-4, F10E9.3, zen-4, meg-1, lin-53, unc-84, ccf-1, src-1, cam-1, meg-3, sur-6, Y79H2A.3, dnj-5, mtm-3, K10C3.4, ifet-1,
ran-1, C09H10.5, mes-1, pbrm-1, top-2, isw-1, ccr-4, Y67H2A.10, mys-2, brf-1, prp-8, F28H6.4, dpy-28, dpy-21, act-2, gei-4, ceh-39, lsd-1, ulp-2, ced-4, patr-1, lag-1, mcm-7, gei-6, tba-1,
szy-20, T09B9.4, ing-3, ani-1, wnk-1, paa-1, pqn-59, mbk-2, pqn-15, npp-8, kle-2, hsr-9, ZK154.5, csb-1, pqn-65, C41D11.3, meg-2, set-2, citk-1, larp-5, ddx-17, C01G6.3, cbp-1, swsn-4, hrpc-1,
sumv-1, tbb-1, cfim-2, let-526, cdl-1, R09F10.3, smc-3, attf-2, cdc-25.2, sop-2, tpxl-1, dcap-2, cya-1, ubc-25, set-21, tsr-1, alg-2, ZK1053.4, emb-5, swsn-7, sup-17, sup-26, bet-2, T07F8.4, spat-3,
trcs-2, bath-42, lin-15B, tol-1, hlh-2, mcm-3, rnr-1, pap-1, tam-1, npp-19, vab-1, tsp-12, hcp-6, mrg-1, glel-1, rif-1.1, sli-1, nrde-3, npp-4, pis-1, tlf-1, swan-1, Y48G1C.8, efl-1, coh-1,
fzy-1, hel-1, lem-4, picc-1, lin-66, fsn-1, ham-3, otub-4, cyb-1, plk-1, npp-27, nrd-1, lin-65, wshc-2, set-16, lin-36, hrpr-1, swsn-1, gon-14, ama-1, cfp-1, wdr-5.1, fzr-1, F12F6.1, htz-1

Gene set: regulation of mRNA metabolic process (GO:1903311)
